Organism: Homo sapiens
Source: ChEA3 tissue library, brain
Content: genes co-expressed with the factor in samples of this tissue

Co-expressed genes (300):
CASP14, PDE6A, RP11-108A14.2, SLC5A1, KCNK6, TINAGL1, AMD1P4, C6orf132, GALR1, GTSF1, OCLN, UBE2Q2P2, SLC34A2, ATP8B3, NECTIN4, AL365202.1, SEC14L6, SOX11, TRA2A, ARID2, F2RL3, NOX5, CRX, APELA, ANKRD10,
ZKSCAN3, MMS22L, SLC30A2, RNF223, ZNF286A, PTBP2, RANBP17, AP002962.1, SPN, NCMAP, TCF23, STX8P1, OR7D2, IKZF3, CTC-359D24.3, MCOLN3, PTPN7, IAH1, TECRL, HMGB3P3, TMPRSS13, AGXT, RP11-568K15.1, TRIM59, PIGR,
BTBD19, AC243687.1, RP5-1000K24.2, CABP4, ADH4, ADAM29, LDHAL6CP, GSDMA, CKS2, NIBAN3, PAN3, MTPAP, FOXL2NB, RP11-268I9.1, CASP2, SDR42E1, G2E3, CSNK1A1, PRRG4, RP11-749H20.3, CCDC169, PARP15, RP11-157L3.9, SACK1F, SKIDA1,
KIR3DX1, DELEC1, ANKRD20A19P, CDH1, TNFRSF9, IL12RB1, EPHA1, MGAT4EP, SRSF6, DUOX2, GEN1, PALMD, SDAD1P4, NUDT19, KCNA7, C1orf56, GIPR, CTCFL, DAAM1, FBXO24, PLIN5, CASP10, RAP2B, SH2D3A, LINC02898,
RP11-153M7.3, KCNJ5, GGT6, BAG4, RP11-58E21.1, LYL1, HTN1, TMEM209, ZNF716, HCAR1, C1orf167, ZNF969P, SRSF10, SH2D6, TOR1AIP2, TMPRSS4, TNFSF15, CIROZ, RP11-5A11.1, MRPS17P1, MYO1F, RAD52, CELA3B, RPS3AP22, SKA1,
ACSM2A, VNN3P, ANP32E, SLFN13, KIF14, SEC14L4, CATSPERB, ASB4, CA5B, HAMP, GCSAML, ANXA3, ITK, EIF4E, PNPLA1, SIGLEC11, IYD, PRPF39, COX6B2, ARGFXP2, SHOC1, CYSLTR2, TMEM105, RNF125, ADGRF1,
FAM76A, UGT2A1, MYOM3, MTCO3P21, PTGIR, ZC3H11D, ZC3H12D, ZFP42, CLEC4E, LSM12, RP11-15G8.1, ZNF662, EIF3EP2, C5AR2, HELB, NOS3, RP11-10O17.1, RHOXF1P1, TRIM73, SNX29P2, SLC30A7, CYP4F8, CTD-2554C21.2, SLC6A4, MYCBPAP,
ITGB6, AP006285.1, AP006285.2, RP4-635E18.9, TMEM236, DCLRE1C, MLANA, GDF6, KCNMB1, CTB-134H23.3, ACSM3, C1QTNF6, SLC5A5, SLFN12L, SLC47A1, CYP4F11, ARHGAP11B, STRN3, MRPL42, CRACR2A, EFCAB3, HYAL4, ARHGAP15, HTRA4, CTC-281F24.3,
SLC27A5, OPRM1, KIF23, RDH16, EIF1AD, LRRC37A7P, RHBDL2, EXD1, NANOG, FCSK, TMEM170A, REST, G6PC1, USHBP1, TNFAIP8, PRR4, ARHGAP28, FANCD2, CAPZA1, MDM4, TMEM41B, HAND1, EIF2S3, CDH3, FBXO48,
GRM6, CHP2, PPP1R13L, HPSE, CTD-2026D20.3, CASP16P, CTSV, ZC3H4, ZNF431, COLEC11, PNLIPRP1, LY9, KLRK1, MTF2, ACER1, CFAP107, PRDM14, NPFFR1, SAR1A, ANKLE1, GALNT6, CATSPER2P1, CLNK, SET, APOL1,
HAUS8, ATP6V0D2, TTC39C, ACTR3C, TEFM, MMRN2, RP11-229P13.2, RASGRP4, CCDC120, TMEM154, ANGPT4, CNOT9, ZFHX4, MYPN, GTF2IP7, MTND4P30, EEF1A1P34, CERS5, SULT1E1, AC016712.1, FYB2, TLK1, ZNF774, CTD-2311M21.2, NUSAP1,
CTD-2301A4.3, TOGARAM2, AC144530.1, PRSS8, DSG3, ABCG5, CA6, NCF1, NXNL2, KLRD1, MZB1, GRHL2, CTD-2206N4.4, ACKR2, LAMP3, RP11-169L17.3, ETNK1, C2orf81, HSD17B2, CEP95, POU2F3, FER1L5, RP11-231P20.6, XKR5, NDUFV2

Transcription factor: SOX7 (SRY-box transcription factor 7)
